familial hyperinsulinemic hypoglycemia 7
Drosophila melanogaster, Alliance of Genome Resources disease annotations

A hyperinsulinemic hypoglycemia characterized by autosomal dominant inheritance of postexercise hypoglycemia with marked hyperinsulinism that has material basis in mutation in the SLC16A1 gene on chromosome 1p13.2.

Identifier: DOID:0070214
Synonyms: EIHI; exercise-induced hyperinsulinemic hypoglycemia; exercise-induced hyperinsulinism; HHF7; hyperinsulinism due to monocarboxylate transporter 1 deficiency; hyperinsulinism due to SLC16A1 deficiency
Parent terms: is a autosomal dominant disease; is a hyperinsulinemic hypoglycemia
Evidence codes: IEA electronic annotation

Associated genes (3):
- Ctns (Cystinosin): implicated via orthology, IEA based on ERS1 (Sce)
- CG13907 (uncharacterized protein): implicated via orthology, IEA based on SLC16A1 (Hsa)
- CG8468 (uncharacterized protein): implicated via orthology, IEA based on SLC16A1 (Hsa)
